Drugs and their targets in the Therapeutic Target Database (DSigDB)
Organism: Homo sapiens

CHEMBL41973: inhibitor of MTNR1A, MTNR1B
CHEMBL50398: inhibitor of MTNR1A, MTNR1B
CHEMBL1091561: inhibitor of MTNR1A, MTNR1B
CHEMBL1092062: inhibitor of MTNR1A, MTNR1B
beta-methylmelatonin: inhibitor of MTNR1A, MTNR1B
CHEMBL218708: inhibitor of MTNR1A, MTNR1B
Ramelteon: multitarget of MTNR1A, MTNR1B; agonist of MTNR1A, MTNR1B; drug s of MTNR1A, MTNR1B
CHEMBL1091894: inhibitor of MTNR1A, MTNR1B
CHEMBL297947: inhibitor of MTNR1A, MTNR1B
CHEMBL1092047: inhibitor of MTNR1A, MTNR1B
CHEMBL323332: inhibitor of MTNR1A, MTNR1B
CHEMBL124476: inhibitor of MTNR1B
CHEMBL124914: inhibitor of MTNR1B
CHEMBL125665: inhibitor of MTNR1B
CHEMBL124488: inhibitor of MTNR1B
CHEMBL592263: inhibitor of MTOR
Everolimus: inhibitor of MTOR; drug s of MTOR
GW 791343 HYDROCHLORIDE: drug s of MTOR
Ridaforoliums: inhibitor of MTOR; drug s of MTOR
CHEMBL525042: inhibitor of MTOR
CHEMBL503885: inhibitor of MTOR
2-chloro-N-(6-cyanopyridin-3-yl)propanamide: inhibitor of MTOR
CHEMBL611630: inhibitor of MTOR
CHEMBL585400: inhibitor of MTOR
Deforolimus: inhibitor of MTOR; drug s of MTOR
CHEMBL594669: inhibitor of MTOR
Salirasib: drug s of MTOR
CHEMBL608095: inhibitor of MTOR
AZD2014: drug s of MTOR
OSI-027: inhibitor of MTOR; drug s of MTOR
CHEMBL604876: inhibitor of MTOR
Zotarolimus: drug s of MTOR
1009298-09-2: inhibitor of MTOR; drug s of MTOR
INK128: inhibitor of MTOR; drug s of MTOR
CHEMBL593515: inhibitor of MTOR
Temsirolimus: inhibitor of MTOR; drug s of MTOR, IFNAR1, IFNAR2
Implitapide: inhibitor of MTTP; drug s of MTTP
Dirlotapide: inhibitor of MTTP
Lomitapide: inhibitor of MTTP; drug s of MTTP
Codroxomin: drug s of MUT; cofactor of MUT
